Disease: Charcot-Marie-Tooth disease X-linked recessive 4
Species: Xenopus tropicalis
Database: Alliance of Genome Resources disease annotations
Description: A Charcot-Marie-Tooth disease X-linked that has material basis in mutation in the AIFM1 gene on chromosome Xq26.
Identifier: DOID:0110212
Synonyms: axonal motor-sensory neuropathy with deafness and mental retardation; Charcot-Marie-Tooth disease with deafness and mental retardation; Charcot-Marie-Tooth disease X-linked recessive, type 4; CMT4X; CMTX4; Cowchock syndrome
Parent terms: is a Charcot-Marie-Tooth disease type X; is a X-linked recessive disease; is a sensorineural hearing loss; is a X-Linked Intellectual Developmental Disorders
Evidence codes: IEA electronic annotation

Associated genes (1):
- aifm1 (apoptosis inducing factor, mitochondria associated 1): implicated via orthology, IEA based on AIFM1 (Hsa)
